purine nucleoside binding
Homo sapiens, Harmonizome dataset GO Molecular Function Annotations 2015

Interacting selectively and non-covalently with a purine nucleoside, a compound consisting of a purine base linked either to ribose or deoxyribose. (Gene Ontology, GO_0001883)

Link: http://amigo.geneontology.org/amigo/term/GO:0001883
Set type: molecular function

Genes (1754):
AACS, AAK1, AARS1, AARS2, AASDH, ABCA1, ABCA10, ABCA12, ABCA13, ABCA2, ABCA3, ABCA4, ABCA5, ABCA6, ABCA7, ABCA8, ABCA9, ABCB1, ABCB10, ABCB11, ABCB4, ABCB5, ABCB6, ABCB7, ABCB8,
ABCB9, ABCC1, ABCC10, ABCC11, ABCC12, ABCC2, ABCC3, ABCC4, ABCC5, ABCC6, ABCC8, ABCC9, ABCD1, ABCD2, ABCD3, ABCD4, ABCE1, ABCF1, ABCF2, ABCF3, ABCG1, ABCG2, ABCG4, ABCG5, ABCG8,
ABL1, ABL2, ACACA, ACACB, ACLY, ACOT12, ACSBG1, ACSBG2, ACSF2, ACSF3, ACSL1, ACSL3, ACSL4, ACSL5, ACSL6, ACSM1, ACSM2A, ACSM2B, ACSM3, ACSM4, ACSM5, ACSM6, ACSS1, ACSS2, ACSS3,
ACTA1, ACTA2, ACTB, ACTBL2, ACTC1, ACTG1, ACTG2, ACTR1A, ACTR1B, ACTR2, ACTR3, ACTR3B, ACTR3C, ACTR8, ACVR1, ACVR1B, ACVR1C, ACVR2A, ACVR2B, ACVRL1, ADA, ADCK1, ADCK2, ADCY1, ADCY10,
ADCY2, ADCY3, ADCY4, ADCY5, ADCY6, ADCY7, ADCY8, ADCY9, ADK, ADORA1, ADSS1, ADSS2, AFG1L, AFG2A, AFG2B, AFG3L2, AGAP1, AGAP2, AGAP3, AGK, AK1, AK2, AK3, AK5, AK6,
AK7, AK8, AK9, AKT1, AKT2, AKT3, ALDH18A1, ALK, ALPK1, ALPK2, ALPK3, AMHR2, ANKK1, ANXA6, APAF1, APRT, ARAF, ARF1, ARF3, ARF4, ARF5, ARF6, ARFIP2, ARFRP1, ARHGAP35,
ARHGAP5, ARHGEF5, ARL1, ARL10, ARL11, ARL13A, ARL13B, ARL14, ARL15, ARL16, ARL2, ARL3, ARL4A, ARL4C, ARL4D, ARL5A, ARL5B, ARL5C, ARL6, ARL8A, ARL8B, ARL9, ASCC3, ASNS, ASS1,
ATAD1, ATAD2, ATAD2B, ATAD3A, ATAD3B, ATAD3C, ATAD5, ATL1, ATL2, ATL3, ATM, ATP10A, ATP10B, ATP10D, ATP11A, ATP11B, ATP11C, ATP12A, ATP13A1, ATP13A2, ATP13A3, ATP13A4, ATP13A5, ATP1A1, ATP1A2,
ATP1A3, ATP1A4, ATP2A1, ATP2A2, ATP2A3, ATP2B1, ATP2B2, ATP2B3, ATP2B4, ATP2C1, ATP2C2, ATP4A, ATP5F1A, ATP5F1B, ATP5F1D, ATP6AP1, ATP6V1A, ATP6V1B1, ATP6V1B2, ATP7A, ATP7B, ATP8A1, ATP8A2, ATP8B1, ATP8B2,
ATP8B3, ATP8B4, ATP9A, ATP9B, ATR, ATRX, AURKA, AURKB, AURKC, AXL, BAZ1B, BBS10, BBS12, BCKDK, BCR, BCS1L, BLK, BLM, BMP2K, BMPR1A, BMPR1B, BMPR2, BMS1, BMX, BRAF,
BRIP1, BRSK1, BRSK2, BTAF1, BTK, BUB1, BUB1B, CACNA1B, CAD, CAMK1, CAMK1D, CAMK1G, CAMK2A, CAMK2B, CAMK2D, CAMK2G, CAMK4, CAMKK1, CAMKK2, CAMKV, CARNS1, CARS1, CARS2, CASK, CCT2,
CCT3, CCT4, CCT5, CCT6A, CCT6B, CCT7, CCT8, CCT8L2, CDC34, CDC42, CDC42BPA, CDC42BPB, CDC42BPG, CDC6, CDC7, CDK1, CDK10, CDK11A, CDK11B, CDK12, CDK13, CDK14, CDK15, CDK16, CDK17,
CDK18, CDK19, CDK2, CDK20, CDK3, CDK4, CDK5, CDK6, CDK7, CDK8, CDK9, CDKL1, CDKL2, CDKL3, CDKL4, CDKL5, CENPE, CERK, CFTR, CGAS, CHD1, CHD1L, CHD2, CHD3, CHD4,
CHD5, CHD6, CHD7, CHD8, CHD9, CHEK1, CHEK2, CHKA, CHKB, CHST12, CHST15, CHTF18, CHUK, CIITA, CILK1, CIT, CKB, CKM, CKMT2, CLCN3, CLCN4, CLCN5, CLCN6, CLCN7, CLK1,
CLK2, CLK3, CLK4, CLP1, CLPB, CLPX, CMPK1, CMPK2, COASY, COQ8A, CPLANE2, CPS1, CSF1R, CSK, CSNK1A1, CSNK1A1L, CSNK1D, CSNK1G1, CSNK1G2, CSNK1G3, CSNK2A1, CSNK2A2, CSNK2A3, CTPS1, CTPS2,
CUL9, CYB5R3, DALRD3, DAPK1, DAPK2, DAPK3, DARS1, DARS2, DCAF1, DCAKD, DCK, DCLK1, DCLK2, DCLK3, DDR1, DDR2, DDX1, DDX10, DDX11, DDX17, DDX18, DDX19A, DDX19B, DDX20, DDX21,
DDX23, DDX24, DDX25, DDX27, DDX28, DDX31, DDX39A, DDX39B, DDX3X, DDX3Y, DDX4, DDX41, DDX42, DDX43, DDX46, DDX47, DDX49, DDX5, DDX50, DDX51, DDX52, DDX53, DDX54, DDX55, DDX56,
DDX59, DDX6, DDX60, DDX60L, DGKA, DGKB, DGKD, DGKE, DGKG, DGKH, DGKI, DGKK, DGKQ, DGKZ, DGUOK, DHX15, DHX16, DHX29, DHX30, DHX32, DHX33, DHX34, DHX35, DHX36, DHX37,
DHX38, DHX40, DHX57, DHX58, DHX8, DHX9, DICER1, DIRAS1, DIRAS2, DIRAS3, DMC1, DMPK, DNA2, DNAH1, DNAH10, DNAH11, DNAH12, DNAH14, DNAH2, DNAH3, DNAH5, DNAH6, DNAH7, DNAH8, DNAH9,
DNAJA1, DNAJA2, DNAJA3, DNAJA4, DNAJC27, DNM1, DNM1L, DNM2, DNM3, DPH6, DQX1, DRC11, DRG1, DRG2, DSTYK, DTYMK, DYNC1H1, DYNC1LI1, DYNC1LI2, DYNC2H1, DYRK1A, DYRK1B, DYRK2, DYRK3, DYRK4,
EARS2, EEF1A1, EEF1A2, EEF2, EEFSEC, EFL1, EFTUD2, EGFR, EHD1, EHD2, EHD3, EHD4, EIF2AK1, EIF2AK2, EIF2AK3, EIF2AK4, EIF2B1, EIF2B2, EIF2S3, EIF4A1, EIF4A2, EIF4A3, EIF5, EIF5B, ENPP1,
ENTPD1, ENTPD2, ENTPD3, ENTPD8, EP400, EPB42, EPHA1, EPHA10, EPHA2, EPHA3, EPHA4, EPHA5, EPHA6, EPHA7, EPHA8, EPHB1, EPHB2, EPHB3, EPHB4, EPHB6, EPRS1, ERAL1, ERAS, ERBB2, ERBB3,
ERBB4, ERCC2, ERCC3, ERCC6, ERCC6L, ERCC6L2, ERN1, ERN2, ETNK1, ETNK2, FAM20B, FANCM, FARS2, FARSA, FARSB, FASTK, FBH1, FBP1, FCSK, FDXACB1, FER, FES, FGFR1, FGFR2, FGFR3,
FGFR4, FGR, FICD, FIGN, FIGNL1, FIGNL2, FKBP4, FLAD1, FLT1, FLT3, FLT4, FPGS, FPGT, FRK, FYN, G3BP1, GAK, GAL3ST3, GAL3ST4, GALK1, GALK2, GARS1, GART, GATB, GATC,
GBP1, GBP2, GBP3, GBP4, GBP5, GBP6, GBP7, GCH1, GCK, GCLC, GEM, GET3, GFM1, GFM2, GIMAP1, GIMAP2, GIMAP4, GIMAP5, GIMAP6, GIMAP7, GIMAP8, GIMD1, GK, GK2, GK5,
GLUD1, GLUD2, GLUL, GLYCTK, GMPPB, GMPS, GNA11, GNA12, GNA13, GNA14, GNA15, GNAI1, GNAI2, GNAI3, GNAL, GNAO1, GNAQ, GNAS, GNAT1, GNAT2, GNAT3, GNAZ, GNE, GNL1, GNL2,
GNL3, GNL3L, GPHN, GPN1, GPN2, GPN3, GRK1, GRK2, GRK3, GRK4, GRK5, GRK6, GRK7, GSK3A, GSK3B, GSPT1, GSPT2, GSS, GTF2F2, GTPBP1, GTPBP10, GTPBP2, GTPBP3, GTPBP4, GTPBP6,
GTPBP8, GUCY1A1, GUCY1A2, GUCY1B1, GUCY2C, GUCY2D, GUCY2F, GUF1, GUK1, H1-7, HARS1, HARS2, HASPIN, HBS1L, HCK, HELB, HELLS, HELQ, HELZ2, HFM1, HHAT, HIPK1, HIPK2, HIPK3, HIPK4,
HK1, HK2, HK3, HKDC1, HLCS, HLTF, HNRNPU, HRAS, HS3ST5, HSP90AA1, HSP90AB1, HSP90B1, HSPA12A, HSPA12B, HSPA13, HSPA14, HSPA1L, HSPA2, HSPA4, HSPA4L, HSPA5, HSPA6, HSPA8, HSPA9, HSPD1,
HSPE1, HSPE1-MOB4, HSPH1, HUNK, HYOU1, IARS1, IARS2, IDE, IDH3G, IDNK, IFIH1, IFT22, IFT27, IGF1R, IGHMBP2, IKBKB, IKBKE, ILF2, ILK, INO80, INSR, INSRR, IP6K1, IP6K2, IP6K3,
IPMK, IPPK, IRAK1, IRAK2, IRAK3, IRAK4, IRGC, IRGM, IRGQ, ITK, ITM2B, ITM2C, ITPK1, ITPKA, ITPKB, ITPKC, JAK1, JAK2, JAK3, KALRN, KARS1, KATNA1, KATNAL1, KATNAL2, KCNJ1,
KCNJ10, KCNJ11, KCNJ8, KCNT2, KDR, KHK, KIAA0232, KIF11, KIF12, KIF13A, KIF13B, KIF14, KIF15, KIF16B, KIF17, KIF18A, KIF18B, KIF19, KIF1A, KIF1B, KIF1C, KIF20A, KIF20B, KIF21A, KIF21B,
KIF22, KIF23, KIF24, KIF25, KIF26A, KIF26B, KIF27, KIF2A, KIF2B, KIF2C, KIF3A, KIF3B, KIF3C, KIF4A, KIF4B, KIF5A, KIF5B, KIF5C, KIF6, KIF7, KIF9, KIFC1, KIFC2, KIFC3, KIT,
KRAS, KSR1, KSR2, KTI12, LANCL2, LARS1, LARS2, LATS1, LATS2, LCK, LIG1, LIG3, LIG4, LIMK1, LIMK2, LMTK1, LMTK2, LMTK3, LONP1, LONP2, LRGUK, LRRK1, LRRK2, LSG1, LTK,
LYN, MAGI1, MAGI3, MAK, MAP2K1, MAP2K2, MAP2K3, MAP2K4, MAP2K5, MAP2K6, MAP2K7, MAP3K1, MAP3K10, MAP3K11, MAP3K12, MAP3K13, MAP3K14, MAP3K15, MAP3K19, MAP3K2, MAP3K20, MAP3K21, MAP3K3, MAP3K4, MAP3K5,
MAP3K6, MAP3K7, MAP3K8, MAP3K9, MAP4K1, MAP4K2, MAP4K3, MAP4K4, MAP4K5, MAPK1, MAPK10, MAPK11, MAPK12, MAPK13, MAPK14, MAPK15, MAPK3, MAPK4, MAPK6, MAPK7, MAPK8, MAPK9, MAPKAPK2, MAPKAPK3, MAPKAPK5,
MARK1, MARK2, MARK3, MARK4, MARS1, MARS2, MAST1, MAST2, MAST3, MAST4, MASTL, MAT1A, MAT2A, MATK, MCCC1, MCCC2, MCM2, MCM3, MCM4, MCM5, MCM6, MCM7, MCM8, MCM9, MCMDC2,
MDN1, ME1, MELK, MERTK, MET, MFN1, MFN2, MIEF1, MINK1, MKI67, MKKS, MKNK1, MKNK2, MLH1, MLH3, MLKL, MMAA, MMAB, MOCS1, MOCS3, MOK, MOS, MOV10, MOV10L1, MRAS,
MSH2, MSH3, MSH4, MSH5, MSH6, MST1R, MTG1, MTG2, MTHFD1, MTHFD1L, MTIF2, MTOR, MTPAP, MTREX, MUSK, MVD, MVK, MX1, MX2, MYH1, MYH10, MYH11, MYH13, MYH14, MYH15,
MYH2, MYH3, MYH4, MYH6, MYH7, MYH7B, MYH8, MYH9, MYLK, MYLK2, MYLK3, MYLK4, MYO10, MYO15A, MYO16, MYO18A, MYO18B, MYO19, MYO1A, MYO1B, MYO1C, MYO1D, MYO1E, MYO1F, MYO1G,
MYO3A, MYO3B, MYO5A, MYO5B, MYO5C, MYO6, MYO7A, MYO7B, MYO9A, MYO9B, N4BP2, NADK, NADK2, NADSYN1, NAGK, NAIP, NARS1, NARS2, NAT10, NAV2, NAXD, NDUFA10, NDUFA13, NEK1, NEK10,
NEK11, NEK2, NEK3, NEK4, NEK5, NEK6, NEK7, NEK8, NEK9, NIF3L1, NIM1K, NIN, NKIRAS1, NKIRAS2, NLK, NLRC3, NLRC4, NLRC5, NLRP1, NLRP10, NLRP11, NLRP12, NLRP13, NLRP14, NLRP2,
NLRP3, NLRP4, NLRP5, NLRP6, NLRP7, NLRP8, NLRP9, NLRX1, NME1, NME3, NME4, NME5, NME6, NME7, NME8, NME9, NMNAT1, NMNAT2, NMNAT3, NMRK1, NMRK2, NMUR2, NOA1, NOD1, NOD2,
NOL9, NOLC1, NPR1, NPR2, NPTN, NRAS, NRBP1, NRBP2, NRK, NSF, NTPCR, NTRK1, NTRK2, NTRK3, NUAK1, NUAK2, NUBP1, NUBP2, NUBPL, NUDT16, NUDT2, NUGGC, NVL, NWD1, OARD1,
OAS1, OAS2, OAS3, OASL, OBSCN, OLA1, OPA1, OPLAH, ORC1, ORC4, ORC5, OXSR1, P2RX1, P2RX2, P2RX3, P2RX4, P2RX5, P2RX6, P2RX7, P2RY1, P2RY4, PAICS, PAK1, PAK2, PAK3,
PAK4, PAK5, PAK6, PALM3, PAN3, PANK1, PANK2, PANK3, PANK4, PAPOLA, PAPOLB, PAPOLG, PAPSS1, PAPSS2, PARS2, PASK, PBK, PC, PCCA, PCCB, PCK1, PCK2, PDGFRA, PDGFRB, PDIK1L,
PDK1, PDK2, PDK3, PDK4, PDPK1, PDS5B, PDXK, PEAK1, PEBP1, PEX1, PEX6, PFAS, PFKFB1, PFKFB2, PFKFB3, PFKFB4, PFKL, PFKM, PFKP, PGK1, PGK2, PGS1, PHKG1, PHKG2, PI4K2A,
PI4K2B, PI4KA, PI4KB, PIF1, PIK3C2A, PIK3C2B, PIK3C2G, PIK3C3, PIK3CA, PIK3CB, PIK3CD, PIK3CG, PIK3R4, PIKFYVE, PIM1, PIM2, PIM3, PINK1, PIP4K2A, PIP4K2B, PIP4K2C, PIP5K1A, PIP5K1B, PIP5K1C, PIP5KL1,
PKDCC, PKLR, PKM, PKMYT1, PKN1, PKN2, PKN3, PLK1, PLK2, PLK3, PLK4, PLK5, PMS1, PMS2, PMVK, PNCK, PNKP, PNPLA8, POLQ, POMK, PPIP5K1, PPIP5K2, PRAG1, PRKAA1, PRKAA2,
PRKACA, PRKACB, PRKACG, PRKAG1, PRKAG2, PRKAG3, PRKCA, PRKCB, PRKCD, PRKCE, PRKCG, PRKCH, PRKCI, PRKCQ, PRKCZ, PRKD1, PRKD2, PRKD3, PRKDC, PRKG1, PRKG2, PRKX, PRP4K, PRPS1, PRPS1L1,
PRPS2, PSKH1, PSKH2, PSMC1, PSMC2, PSMC3, PSMC4, PSMC5, PSMC6, PSTK, PTK2, PTK2B, PTK6, PTK7, PTPA, PXK, PYGL, QARS, QRSL1, RAB10, RAB11A, RAB11B, RAB12, RAB13, RAB14,
RAB15, RAB17, RAB18, RAB19, RAB1A, RAB1B, RAB20, RAB21, RAB22A, RAB23, RAB24, RAB25, RAB26, RAB27A, RAB27B, RAB28, RAB29, RAB2A, RAB2B, RAB30, RAB31, RAB32, RAB33A, RAB33B, RAB34,
RAB35, RAB36, RAB37, RAB38, RAB39A, RAB39B, RAB3A, RAB3B, RAB3C, RAB3D, RAB40A, RAB40AL, RAB40B, RAB40C, RAB41, RAB42, RAB43, RAB4A, RAB4B, RAB5A, RAB5B, RAB5C, RAB6A, RAB6B, RAB6C,
RAB7A, RAB7B, RAB8A, RAB8B, RAB9A, RAB9B, RABL2A, RABL2B, RABL3, RABL6, RAC1, RAC2, RAC3, RAD17, RAD50, RAD51, RAD51B, RAD51C, RAD51D, RAD54B, RAD54L, RAD54L2, RAF1, RALA, RALB,
RAN, RANBP17, RAP1A, RAP1B, RAP2A, RAP2B, RAP2C, RARS1, RARS2, RASD1, RASD2, RASEF, RASL10A, RASL10B, RASL11A, RASL11B, RASL12, RBKS, RECQL, RECQL4, RECQL5, REM1, REM2, RENBP, RERG,
RERGL, RET, RFC1, RFC2, RFC4, RFC5, RFK, RHEB, RHEBL1, RHOA, RHOB, RHOBTB1, RHOBTB2, RHOBTB3, RHOC, RHOD, RHOF, RHOG, RHOH, RHOJ, RHOQ, RHOT1, RHOT2, RHOU, RHOV,
RIGI, RIMKLA, RIMKLB, RIOK1, RIOK2, RIOK3, RIPK1, RIPK2, RIPK3, RIT1, RIT2, RNASEL, RND1, RND2, RND3, RNF112, RNGTT, ROCK1, ROCK2, ROR1, ROR2, ROS1, RP2, RPS6KA1, RPS6KA2,
RPS6KA3, RPS6KA4, RPS6KA5, RPS6KA6, RPS6KB1, RPS6KB2, RPS6KC1, RPS6KL1, RRAD, RRAGA, RRAGB, RRAGC, RRAGD, RRAS, RRAS2, RRM1, RTCA, RTCB, RTEL1, RTKN, RUNX1, RUNX2, RUNX3, RUVBL1, RUVBL2,
RYK, SAR1A, SAR1B, SARS1, SARS2, SBK1, SBK2, SBK3, SCG5, SCN8A, SCYL1, SCYL2, SCYL3, SEPHS1, SEPHS2, SEPTIN1, SEPTIN10, SEPTIN11, SEPTIN12, SEPTIN14, SEPTIN2, SEPTIN3, SEPTIN4, SEPTIN5, SEPTIN6,
SEPTIN7, SEPTIN8, SEPTIN9, SETX, SGK1, SGK2, SHPK, SHPRH, SIK2, SIK3, SKIC2, SLC22A4, SLC22A5, SLC27A2, SLC27A5, SLFN11, SLFN12, SLFN12L, SLFN13, SLFN14, SLFN5, SLFNL1, SLK, SMARCA1, SMARCA2,
SMARCA4, SMARCA5, SMARCAD1, SMARCAL1, SMC1A, SMC1B, SMC2, SMC3, SMC4, SMC5, SMC6, SMCHD1, SMG1, SNRK, SNRNP200, SPAG1, SPAST, SPEG, SPG7, SPHK1, SPHK2, SPO11, SRC, SRCAP, SRL,
SRMS, SRP54, SRPK1, SRPK2, SRPK3, SRPRA, SRPRB, SRR, SRXN1, STARD9, STK10, STK11, STK16, STK17A, STK17B, STK24, STK25, STK26, STK3, STK31, STK32A, STK32B, STK32C, STK33, STK35,
STK36, STK38, STK38L, STK39, STK4, STK40, STKLD1, STRADA, STRADB, STYK1, SUCLA2, SUCLG1, SUCLG2, SUPV3L1, SWAP70, SYK, SYN1, SYN2, SYN3, TAF1, TAOK1, TAOK2, TAOK3, TAP1, TAP2,
TARS1, TARS2, TARS3, TBCK, TBK1, TCP1, TDRD12, TDRD9, TEC, TEK, TENT2, TEP1, TESK1, TESK2, TEX14, TGFBR1, TGFBR2, TGM2, THG1L, THRAP3, TIE1, TIMM44, TK1, TK2, TKFC,
TLK1, TLK2, TMEM250, TNIK, TNK1, TNK2, TOP2A, TOP2B, TOR1A, TOR1B, TOR2A, TOR3A, TOR4A, TP53, TP53RK, TPK1, TPX2, TRANK1, TRAP1, TRIB1, TRIB3, TRIM23, TRIO, TRIP13, TRIT1,
TRMU, TRNT1, TRPM4, TRPM6, TRPM7, TRPV1, TRPV4, TSSK1B, TSSK2, TSSK3, TSSK4, TSSK6, TTBK1, TTBK2, TTF2, TTK, TTL, TTN, TUBA1A, TUBA1B, TUBA1C, TUBA3E, TUBA4A, TUBAL3, TUBB,
TUBB1, TUBB2A, TUBB2B, TUBB3, TUBB4A, TUBB4B, TUBB6, TUBB8, TUBD1, TUBE1, TUBG1, TUBG2, TUFM, TUT1, TWF1, TWF2, TWNK, TXK, TYK2, TYRO3, UBA1, UBA2, UBA3, UBA5, UBA6,
UBA7, UBE2A, UBE2B, UBE2C, UBE2D1, UBE2D2, UBE2D3, UBE2D4, UBE2E1, UBE2E2, UBE2E3, UBE2F, UBE2G1, UBE2G2, UBE2H, UBE2I, UBE2J1, UBE2J2, UBE2K, UBE2L3, UBE2M, UBE2N, UBE2O, UBE2Q1, UBE2Q2,
UBE2QL1, UBE2R2, UBE2S, UBE2T, UBE2U, UBE2W, UBE2Z, UCK1, UCK2, UCKL1, UHMK1, ULK1, ULK2, ULK3, ULK4, UPF1, URGCP, VARS1, VARS2, VCP, VPS4A, VPS4B, VRK1, VRK2, VRK3,
VWA8, WARS1, WARS2, WEE1, WEE2, WHR1, WNK1, WNK2, WNK3, WNK4, WRN, WRNIP1, XRCC2, XRCC3, XRCC5, XRCC6, XYLB, YARS1, YARS2, YES1, YME1L1, YTHDC2, ZAP70, ZNG1A, ZNG1B,
ZNG1C, ZNG1E, ZNG1F, ZRANB3
